Organism: Homo sapiens
Source: miEAA, GO Annotations indirect mature

microRNAs (104):
- hsa-miR-106b-3p
- hsa-miR-1202
- hsa-miR-1227-3p
- hsa-miR-1271-3p
- hsa-miR-129-5p
- hsa-miR-1343-3p
- hsa-miR-1343-5p
- hsa-miR-149-3p
- hsa-miR-149-5p
- hsa-miR-16-2-3p
- hsa-miR-192-5p
- hsa-miR-193b-3p
- hsa-miR-195-3p
- hsa-miR-214-5p
- hsa-miR-215-5p
- hsa-miR-26b-5p
- hsa-miR-3127-3p
- hsa-miR-3145-5p
- hsa-miR-3150a-3p
- hsa-miR-3175
- hsa-miR-3190-5p
- hsa-miR-323b-3p
- hsa-miR-324-5p
- hsa-miR-335-5p
- hsa-miR-3672
- hsa-miR-3675-3p
- hsa-miR-3689d
- hsa-miR-377-5p
- hsa-miR-3926
- hsa-miR-3972
- hsa-miR-4267
- hsa-miR-4421
- hsa-miR-4433a-3p
- hsa-miR-4453
- hsa-miR-4470
- hsa-miR-4537
- hsa-miR-4538
- hsa-miR-455-3p
- hsa-miR-4667-5p
- hsa-miR-4684-5p
- hsa-miR-4700-5p
- hsa-miR-4713-5p
- hsa-miR-4722-5p
- hsa-miR-4728-5p
- hsa-miR-4755-3p
- hsa-miR-4768-3p
- hsa-miR-4786-5p
- hsa-miR-483-5p
- hsa-miR-5006-5p
- hsa-miR-508-5p
- hsa-miR-5093
- hsa-miR-5186
- hsa-miR-548as-3p
- hsa-miR-548s
- hsa-miR-550a-3-5p
- hsa-miR-550a-5p
- hsa-miR-550b-2-5p
- hsa-miR-5699-3p
- hsa-miR-580-5p
- hsa-miR-6086
- hsa-miR-6134
- hsa-miR-615-3p
- hsa-miR-629-3p
- hsa-miR-6499-3p
- hsa-miR-6512-3p
- hsa-miR-6514-3p
- hsa-miR-6516-5p
- hsa-miR-652-3p
- hsa-miR-665
- hsa-miR-6720-5p
- hsa-miR-6732-3p
- hsa-miR-6736-3p
- hsa-miR-6742-3p
- hsa-miR-6756-3p
- hsa-miR-6763-5p
- hsa-miR-6771-3p
- hsa-miR-6783-3p
- hsa-miR-6783-5p
- hsa-miR-6785-5p
- hsa-miR-6811-3p
- hsa-miR-6825-5p
- hsa-miR-6832-3p
- hsa-miR-6840-3p
- hsa-miR-6849-3p
- hsa-miR-6851-5p
- hsa-miR-6852-5p
- hsa-miR-6864-3p
- hsa-miR-6867-3p
- hsa-miR-6880-5p
- hsa-miR-6883-5p
- hsa-miR-7-5p
- hsa-miR-7106-5p
- hsa-miR-765
- hsa-miR-766-3p
- hsa-miR-766-5p
- hsa-miR-7847-3p
- hsa-miR-7854-3p
- hsa-miR-7977
- hsa-miR-8055
- hsa-miR-8089
- hsa-miR-92a-3p
- hsa-miR-939-3p
- hsa-miR-939-5p
- hsa-miR-942-3p

microRNA set: cysteine biosynthetic process (GO:0019344)
